# actin filament binding

Organism: Aspergillus nidulans FGSC A4
Source: Gene Ontology annotations
Aspect: molecular function
Evidence codes: IBA biological aspect of ancestor; IDA direct assay; IEA electronic annotation

Binding to an actin filament, also known as F-actin, a helical filamentous polymer of globular G-actin subunits.

Genes annotated directly (4):
- ANIA_00140 (actin-related protein 3): contributes to, IBA | enables, IEA
- ANIA_00673 (actin-related protein 2): contributes to, IBA | enables, IEA
- ANIA_08065 (actin-related protein 2/3 complex subunit 3): contributes to, IBA | enables, IEA
- csmB (protein csmB): enables, IDA PMID:16468983

Genes annotated directly: enables, IBA; IEA (6):
sac6, ANIA_06341, ANIA_04706, ANIA_01306, ANIA_05686, ANIA_00837

Genes annotated directly: enables, IBA (16):
ANIA_04168, ANIA_04605, ANIA_01935, ANIA_10288, sepA, ANIA_02317, ANIA_09463, ANIA_02756, ANIA_07289, cap2, ANIA_08496, ANIA_05007, ANIA_10942, cap1, ANIA_11139, ANIA_10226

Genes annotated directly: enables, IEA (5):
myoA, ANIA_07707, ANIA_08698, ANIA_00306, ANIA_05778

Identifier: GO:0051015
Synonyms: F-actin binding
Parent terms: is a actin binding; is a protein-containing complex binding
Child terms with annotated genes: actin lateral binding (3)
